Organism: Caenorhabditis elegans
Source: Gene Ontology annotations
Aspect: molecular function
Evidence codes: IBA biological aspect of ancestor; IEA electronic annotation

Genes annotated directly (2):
- cth-1: enables, IBA
- cth-2: enables, IBA; IEA

GO term: cystathionine gamma-lyase activity
Catalysis of the reaction: L-cystathionine + H2O = 2-oxobutanoate + L-cysteine + NH4+.
Identifier: GO:0004123
Parent terms: is a carbon-sulfur lyase activity
